Organism: Homo sapiens
Source: Enrichr library DisGeNET
Set type: genes associated with a disease
Resource: https://www.disgenet.org

Genes (46):
- ACE (angiotensin I converting enzyme)
- ADA (adenosine deaminase)
- AMPD1 (adenosine monophosphate deaminase 1)
- ARG1 (arginase 1)
- CCL2 (C-C motif chemokine ligand 2)
- CCL21 (C-C motif chemokine ligand 21)
- CCR7 (C-C motif chemokine receptor 7)
- CHAT (choline O-acetyltransferase)
- CHRM3 (cholinergic receptor muscarinic 3)
- CRP (C-reactive protein)
- CS (citrate synthase)
- CSF3 (colony stimulating factor 3)
- CYP2C19 (cytochrome P450 family 2 subfamily C member 19)
- DCN (decorin)
- EGLN3 (egl-9 family hypoxia inducible factor 3)
- FAP (fibroblast activation protein alpha)
- FOXO4 (forkhead box O4)
- FRZB (frizzled related protein)
- GDF1 (growth differentiation factor 1)
- GRK2 (G protein-coupled receptor kinase 2)
- HIF1A (hypoxia inducible factor 1 subunit alpha)
- HMGB1 (high mobility group box 1)
- HMOX1 (heme oxygenase 1)
- IGF1 (insulin like growth factor 1)
- LCN2 (lipocalin 2)
- LTBP1 (latent transforming growth factor beta binding protein 1)
- MIR17 (microRNA 17)
- MMP14 (matrix metallopeptidase 14)
- MMP9 (matrix metallopeptidase 9)
- NGF (nerve growth factor)
- NRG1 (neuregulin 1)
- OGA (O-GlcNAcase)
- PNMT (phenylethanolamine N-methyltransferase)
- PON1 (paraoxonase 1)
- RCAN1 (regulator of calcineurin 1)
- SMN1 (survival of motor neuron 1, telomeric)
- SMN2 (survival of motor neuron 2, centromeric)
- TADA1 (transcriptional adaptor 1)
- TFAM (transcription factor A, mitochondrial)
- TIMP1 (TIMP metallopeptidase inhibitor 1)
- TIMP2 (TIMP metallopeptidase inhibitor 2)
- TIMP4 (TIMP metallopeptidase inhibitor 4)
- TLR4 (toll like receptor 4)
- TNF (tumor necrosis factor)
- TSPO (translocator protein)
- WT1 (WT1 transcription factor)

Gene list: Post MI
